Venetoclax
Homo sapiens, Enrichr library MAGMA Drugs and Diseases

Set type: genes mapped to variants associated with a trait
Resource: https://github.com/nybell/drugsets/tree/main/DATA/GENESETS

Genes (15):
KRAS, PIK3CA, IDH2, MCL1, NPM1, FLT3, BCL2L1, IDH1, IGH, ABL1, BCL2, BCL2L2, BRAF, TP53, PTEN
